Organism: Homo sapiens
Source: Harmonizome dataset CCLE Cell Line Gene Mutation Profiles
Set type: cell line
Association: gene-cell line associations by mutation of gene in cell line
Measurement: gene mutation by hybrid capture sequencing

Genes (84):
AAK1, ACACA, ADAM17, ADAM28, ADGRB3, ADGRG4, AKAP12, AKAP6, ATF2, ATM, AURKC, BCR, BMP4, CACNB2, CEP43, CHIC2, CLTCL1, CNTN5, CXCL12, CYP3A4, DGKB, DNAH8, EPHA6, EPHB1, FGFR3,
FLT1, FMN2, FN1, GLI3, GRIA3, GUCY2C, HNF1A, ILK, ITPR2, KAT6B, KLK7, KNL1, KRAS, LRP1B, LRRK2, MAML2, MAML3, MAP2K1, MAP2K6, MAP3K1, MAP3K14, MKNK1, NCAM1, NCOA3, NEK3,
NFIA, NFKBIA, NKX2-1, NOTCH4, NOVA1, NPR1, NR1H2, PAPPA, PAX3, PCDH15, PEAK1, PGR, PHF3, PREX2, PRKCH, PRKDC, RPS6KL1, RUNX1T1, SMAD4, SMURF2, STK31, STK33, STRADA, TEC, TLK1,
TMEM123, TMPO, TNFRSF8, TP63, TRPS1, TTN, UNC13C, VEGFC, ZBTB16

Gene list: PANC0813
